# prostate gland epithelium morphogenesis

Organism: Mus musculus
Source: Gene Ontology annotations
Aspect: biological process
Evidence codes: IEA electronic annotation; IMP mutant phenotype; ISO sequence orthology

The process in which the anatomical structures of epithelia of the prostate gland are generated and organized. An epithelium consists of closely packed cells arranged in one or more layers, that covers the outer surfaces of the body or lines any internal cavity or tube.

Genes annotated directly (13):
- Ar (androgen receptor): acts upstream of or within, IMP PMID:17652515
- Cyp7b1 (cytochrome P450, family 7, subfamily b, polypeptide 1): acts upstream of or within, IMP PMID:12370428
- Esr1 (estrogen receptor 1 (alpha)): involved in, IEA
- Esr2 (estrogen receptor 2 (beta)): acts upstream of or within, IMP PMID:12370428; IMP PMID:15187231 | involved in, IEA
- Foxa1 (forkhead box A1): acts upstream of or within, IMP PMID:15987773
- Id4 (inhibitor of DNA binding 4): acts upstream of or within, IMP PMID:23786676
- Igf1 (insulin-like growth factor 1): acts upstream of or within, IMP PMID:17138659
- Igf1r (insulin-like growth factor I receptor): acts upstream of or within, IMP PMID:18451178
- Mmp2 (matrix metallopeptidase 2): involved in, ISO; IEA
- Notch1 (notch 1): acts upstream of or within, IMP (results in morphogenesis of prostate epithelium) PMID:16360140
- Rarg (retinoic acid receptor, gamma): acts upstream of or within, IMP PMID:8388780
- Stat5a (signal transducer and activator of transcription 5A): acts upstream of or within, IMP PMID:10908145
- Tnc (tenascin C): acts upstream of or within, IMP PMID:18950615

Further genes annotated to more specific terms (16):
Trp63, Shh, Cd44, Hoxa13, Frs2, Hoxd13, Nkx3-1, Fgfr2, Sox9, Hoxb13, Gli2, Fgf10, Bmp4, Sfrp1, Fem1b, Nog

Identifier: GO:0060740
Parent terms: is a morphogenesis of an epithelium; is a developmental process involved in reproduction; part of prostate gland morphogenesis
Child terms with annotated genes: branching involved in prostate gland morphogenesis (13); prostatic bud formation (4); primary prostatic bud elongation (2); prostate epithelial cord elongation (3); prostate glandular acinus morphogenesis (7)
